Organism: Homo sapiens
Source: ChEA3, Enrichr query co-occurrence library
Content: the 300 genes that most often appear with the factor in gene lists submitted for enrichment analysis

Co-occurring genes (299):
EGR1 ZNF554 NCOA3 PDPK1 GADD45B FEM1C LRIG1 BHLHE40 GNPDA1 ZNF627 LCOR ZNF14 PIGU POLR1G SMIM29 DDIT4 HOOK2 GDF15 EFNA2 ZNF77 MELTF COLEC11 SERPINB8 HHAT VSIG2
ZFP14 TP53INP1 ATF3 IFIT3 PTP4A3 HECA PIK3R1 H1-0 ZNF57 KLHL24 ZNF91 ZNF440 CREBRF JUN CHD6 DUSP12 RHOB ZBTB20 SOX4 BTG2 KDM5B ZNF441 TXNIP PXDN MKNK2
CDKN1A HOOK1 THBS1 FOS NEURL1 MXD1 RORA TSC22D3 ZNF844 POPDC1 ZNF136 SESN3 AURKB ZNF445 INSR HBP1 ZNF791 ZNF443 PRKCSH PKN1 ZNF564 SLC7A11 NFIA PLAG1 ARRDC4
GNG7 TGIF1 PCDHB16 KLF12 PLPPR3 FBXO32 PPP1R15A DDIT3 VEGFA ZNF566 ZNF563 DUSP10 MRTFA PNRC1 FGFR1 MYB ARRDC3 ZNF250 ZNF585A ZNF253 ZNF780B DPYSL2 SYNE1 ZNF607 CPA4
INSL3 CCNG2 FZD9 IRF2BP2 LDLR ZNF571 ZNF254 ZNF350 POLR1B CITED2 ZNF551 ZNF264 ZC3H6 TRIB3 CDK6 SLC2A3 BCL6 ABCB1 ZNF493 ZNF320 DDR2 TRAF3 JUP ZNF805 ZNF417
IRF1 GDPD1 YPEL5 ZNF416 ITM2C KDM3A FOXP1 DLEC1 TMOD2 KLF6 TCF7L2 ZNF709 ZNF701 ZNF776 CPEB4 PDE4D ATXN1 ZNF302 ZNF626 ZNF573 ZNF439 NR1D2 KCTD12 ZEB1 AFF3
NMT2 ZFP90 ZNF711 ZNF772 ZNF43 PCMTD1 JMY BNIP3L CELSR1 MYC IFIT1 IL6R ARHGAP42 ZNF268 ZNF773 ZNF680 ZNF823 ZNF845 MGAT4A SLC12A6 H2BC21 CHD7 DOT1L OSER1 UHRF1
ZNF234 CEP68 BCL2 CADPS2 FOSB CHD9 ARID5B SOCS2 DNMT3A TIPE1 ZNF92 ZNF429 ZNF570 CXCR4 MDM4 ADM DUSP6 SQSTM1 FBXL20 PMAIP1 IFIT2 ZNF468 PTPRS CREB5 KDM7A
ZFP36 NCOA7 BTG1 B3GNT2 PGF SSBP2 ZNF331 ZNF615 ZNF606 ZNF568 CTDSP2 SPRY2 KDM6B KLF2 KLHL28 TSC22D1 KLF10 MX1 ZNF557 ZNF608 ZNF217 ZNF708 ZNF549 PEG10 ID2
ZNF12 SMIM14 ZNF616 ZNF594 ZNF248 ZNF100 CLMN FN1 ERRFI1 MGLL SLC38A1 AFF4 YPEL2 ZSCAN12 PLK2 SENP7 ZNF184 ZKSCAN8 ZNF329 ZKSCAN1 KLF7 MYCBP2 PBX1 ZMYND8 SESN2
IGF1R GAB2 ELL2 ZMYM5 SMARCA2 ZNF180 ZNF585B ZNF473 ZNF613 ZNF28 ZNF430 ZNF610 ID1 VAV3 BACH2 ABCA1 GABARAPL1 ZNF8 UPP1 HDAC9 MBNL2 SRCAP TNFRSF12A LONP1 ZBTB3
MXI1 ZNF226 ZNF737 ZNF266 ETV5 FAM117B RGS2 DDOST BCAT1 DUSP4 JMJD1C TNFAIP3 TCP11L2 GAS7 AHR TNRC6B NRIP1 ZNF33A ZNF780A ZNF614 FANCA CAMK1D BMF MAFB

Transcription factor: ZNF555 (zinc finger protein 555)
